NADH dehydrogenase (ubiquinone) activity
Mus musculus, Gene Ontology annotations

Catalysis of the reaction: NADH + ubiquinone + 5 H+(in) = NAD+ + ubiquinol + 4 H+(out).

Identifier: GO:0008137
Synonyms: ubiquinone reductase activity
Parent terms: is a NADH dehydrogenase activity; is a electron transfer activity; is a proton transmembrane transporter activity; is a oxidoreduction-driven active transmembrane transporter activity; is a oxidoreductase activity, acting on NAD(P)H, quinone or similar compound as acceptor; is a active monoatomic ion transmembrane transporter activity
Aspect: molecular function
Evidence codes: IBA biological aspect of ancestor; IDA direct assay; IEA electronic annotation; IMP mutant phenotype; ISO sequence orthology; ISS sequence or structural similarity; NAS non-traceable author statement; TAS traceable author statement

Genes annotated directly (18):
- mt-Nd1 (NADH dehydrogenase 1, mitochondrial): enables, IEA; ISS; ISO
- mt-Nd2 (NADH dehydrogenase 2, mitochondrial): enables, IEA; ISS; IBA; ISO
- mt-Nd3 (NADH dehydrogenase 3, mitochondrial): enables, IEA; ISS; IBA; ISO
- mt-Nd4 (NADH dehydrogenase 4, mitochondrial): enables, IEA; ISS; ISO
- mt-Nd4l (NADH dehydrogenase 4L, mitochondrial): enables, IEA; ISO
- mt-Nd5 (NADH dehydrogenase 5, mitochondrial): contributes to, IDA PMID:18729827 | enables, IEA; ISS; ISO
- mt-Nd6 (NADH dehydrogenase 6, mitochondrial): enables, IMP PMID:9707444; IEA; ISO
- Ndufa10 (NADH:ubiquinone oxidoreductase subunit A10): enables, IDA PMID:24652937
- Ndufa2 (NADH:ubiquinone oxidoreductase subunit A2): enables, TAS PMID:10318868
- Ndufb7 (NADH:ubiquinone oxidoreductase subunit B7): enables, ISS; IEA; ISO
- Ndufs1 (NADH:ubiquinone oxidoreductase core subunit S1): contributes to, ISS; IEA; ISO | enables, IMP PMID:27799543; IMP PMID:32072193; IEA; ISO
- Ndufs2 (NADH:ubiquinone oxidoreductase core subunit S2): contributes to, ISO; IEA | enables, IMP PMID:26437605; IMP PMID:29887397; IMP PMID:31297047; IEA; 2 more
- Ndufs3 (NADH:ubiquinone oxidoreductase core subunit S3): contributes to, ISO | enables, IMP PMID:31916679; IMP PMID:33148885; IEA; ISO
- Ndufs4 (NADH:ubiquinone oxidoreductase core subunit S4): contributes to, ISO | enables, IDA PMID:10747996; IMP PMID:18396137; IMP PMID:26712463; IMP PMID:29501746; 1 more
- Ndufs7 (NADH:ubiquinone oxidoreductase core subunit S7): enables, IEA; ISS; IBA; ISO
- Ndufs8 (NADH:ubiquinone oxidoreductase core subunit S8): contributes to, IEA; ISO | enables, IEA; ISS; ISO
- Ndufv1 (NADH:ubiquinone oxidoreductase core subunit V1): enables, IDA PMID:29915388; IEA; ISO
- Ndufv2 (NADH:ubiquinone oxidoreductase core subunit V2): contributes to, ISO | enables, IDA PMID:29915388; IEA; ISS; ISO

Complexes and other annotated entities (1):
- Mitochondrial respiratory chain complex I: enables, NAS PMID:30030361
